sphingoid long-chain base transport
Saccharomyces cerevisiae S288C, Gene Ontology annotations

The directed movement of a sphingoid long-chain base, sometimes referred to as long-chain base, or sphingoid base, into, out of or within a cell, or between cells, by means of some agent such as a transporter or pore. Sphingoid long-chain bases are long-chain aliphatic amines that are the fundamental building blocks of sphingolipids. The main mammalian sphingoid long-chain bases are dihydrosphingosine and sphingosine, while dihydrosphingosine and phytosphingosine are the main sphingoid long-chain bases in yeast.

Identifier: GO:1905329
Synonyms: sphingoid base(1+) transport
Parent terms: is a lipid transport; is a nitrogen compound transport
Aspect: biological process
Evidence codes: IDA direct assay; IGI genetic interaction; IMP mutant phenotype

Genes annotated directly (3):
- FAA4 (long-chain fatty acid-CoA ligase FAA4): involved in, IGI with FAA1 (has input sphingosine; has input sphinganine; has input phytosphingosine) PMID:27136724
- RSB1 (phospholipid-translocating ATPase RSB1): involved in, IDA PMID:12034738; IMP (has input sphingosine; has input sphinganine) PMID:12034738
- FAA1 (long-chain fatty acid-CoA ligase FAA1): involved in, IGI with FAA4 (has input sphingosine; has input sphinganine; has input phytosphingosine) PMID:27136724; IMP (has input sphingosine; has input sphinganine; has input phytosphingosine) PMID:27136724
